vagina development
Macaca mulatta, Gene Ontology annotations

The reproductive developmental process whose specific outcome is the progression of the vagina over time, from its formation to the mature structure.

Identifier: GO:0060068
Parent terms: is a female genitalia development
Aspect: biological process
Evidence codes: IEA electronic annotation

Genes annotated directly (3):
- LHX1 (LIM homeobox 1): involved in, IEA
- LRP2 (LDL receptor related protein 2): involved in, IEA
- RBP4 (retinol binding protein 4): involved in, IEA
